Organism: Homo sapiens
Source: miEAA, GO Annotations indirect mature

microRNAs (1):
hsa-miR-124-3p

microRNA set: dichotomous subdivision of terminal units involved in lung branching (GO:0060448)
